# MP_ABNORMAL_CIRCULATING_CXCL10_LEVEL

Organism: Mus musculus
Source: MSigDB 2026.2.Mm, Mammalian Phenotype Ontology

deviation from the normal blood levels of CXCL10 protein, a pro-inflammatory cytokine that is secreted by a wide range of cell types in response to interferon-gamma, and produces its effects by binding to the cell surface chemokine receptor CXCR3; it is involved in a variety of processes including chemotaxis, differentiation, and activation of peripheral immune cells, regulation of cell growth, apoptosis and modulation of angiostatic effects, and plays an important role during viral infections by stimulating the activation and migration of immune cells to infected sites

Members (7):
Cav1 Asah1 Sros1 Zcchc3 Snx8 Xaf1 Pld4

Exact source: MP:0031218
